# biofilm formation

Organism: Candidozyma auris
Source: Gene Ontology annotations
Aspect: biological process
Evidence codes: IEP expression pattern; IMP mutant phenotype

A process in which planktonically growing microorganisms grow at a liquid-air interface or on a solid substrate under the flow of a liquid and produce extracellular polymers that facilitate matrix formation, resulting in a change in the organisms' growth rate and gene transcription.

Genes annotated directly (20):
- UME6: acts upstream of or within, IMP PMID:39297645
- KRE6: acts upstream of or within, IEP PMID:29997121
- PGA26 (Pga26p): acts upstream of or within, IEP PMID:29997121
- SNQ2 (ATP-binding cassette transporter): acts upstream of or within, IEP PMID:29997121
- ALS5: acts upstream of or within, IEP PMID:29997121
- YHD3: acts upstream of or within, IEP PMID:29997121
- SAP5: acts upstream of or within, IEP PMID:29997121
- CSA1: acts upstream of or within, IEP PMID:29997121
- MDR1 (Mdr1p): acts upstream of or within, IEP PMID:29997121
- HYR3: acts upstream of or within, IEP PMID:29997121
- IFF4: acts upstream of or within, IEP PMID:29997121
- ALS4498: acts upstream of or within, IMP PMID:39297645
- CDR1 (ATP-binding cassette multidrug transporter): acts upstream of or within, IEP PMID:29997121
- SCF1: acts upstream of or within, IMP PMID:39455573; IMP PMID:39297645
- RDC3: acts upstream of or within, IEP PMID:29997121
- B9J08_004477: acts upstream of or within, IEP PMID:29997121
- PGA52 (Pga52p): acts upstream of or within, IEP PMID:29997121
- HGC1 (cyclin): acts upstream of or within, IMP PMID:39297645
- PGA7: acts upstream of or within, IEP PMID:29997121
- PLB3 (lysophospholipase): acts upstream of or within, IEP PMID:29997121

Further genes annotated to more specific terms (1):
IFF4109

Identifier: GO:0042710
Parent terms: is a aggregation of unicellular organisms
Child terms with annotated genes: single-species biofilm formation (2)
